positive regulation of cell fate commitment
Rattus norvegicus, Gene Ontology annotations

Any process that activates, maintains or increases the frequency or rate of cell fate commitment. Cell fate commitment is the commitment of cells to specific cell fates and their capacity to differentiate into particular kinds of cells. Positional information is established through protein signals that emanate from a localized source within a cell (the initial one-cell zygote) or within a developmental field.

Identifier: GO:0010455
Parent terms: is a regulation of cell fate commitment; is a positive regulation of cell differentiation
Regulates: positively regulates cell fate commitment
Child terms with annotated genes: positive regulation of cell fate specification (4); positive regulation of T-helper 17 cell lineage commitment (5)
Aspect: biological process
Evidence codes: ISO sequence orthology

Genes annotated directly (2):
- Spdef (SAM pointed domain containing ets transcription factor): acts upstream of or within, ISO
- Nkx6-2 (NK6 homeobox 2): acts upstream of or within, ISO

Further genes annotated to more specific terms (9):
Il23a Opa1 Brd4 Ep300 Wnt3a Gfi1 Brd2 Pax6 Fgf2
